Organism: Homo sapiens
Source: miEAA, miRTarBase mature

microRNAs (13):
hsa-miR-423-3p, hsa-miR-5003-3p, hsa-miR-8068, hsa-miR-302c-5p, hsa-miR-552-5p, hsa-miR-3143, hsa-miR-142-3p, hsa-miR-1-3p, hsa-miR-4477a, hsa-miR-615-3p, hsa-miR-16-5p, hsa-miR-186-5p, hsa-miR-328-3p

microRNA set: MRFAP1
